Organism: Mus musculus
Source: Gene Ontology annotations
Aspect: biological process
Evidence codes: ISO sequence orthology

Genes annotated directly (1):
- Casc3 (exon junction complex subunit): involved in, ISO

GO term: regulation of RNA helicase activity
Any process that modulates the frequency, rate or extent of ATP-dependent RNA helicase activity.
Identifier: GO:1902280
Synonyms: regulation of ATP-dependent RNA helicase activity
Parent terms: is a regulation of ATP-dependent activity; is a regulation of catalytic activity
